Set: monosaccharide transmembrane transporter activity
Species: Homo sapiens
Database: Harmonizome dataset GO Molecular Function Annotations
Description: Catalysis of the transfer of a monosaccharide from one side of a membrane to the other. (Gene Ontology, GO_0015145)
Link: http://amigo.geneontology.org/amigo/term/GO:0015145
Set type: molecular function
Association: gene-molecular function associations from curated gene annotations
Measurement: association by literature curation

Genes (15):
M6PR, PPBP, SLC23A1, SLC23A2, SLC2A1, SLC2A14, SLC2A2, SLC2A3, SLC2A4, SLC2A5, SLC2A6, SLC2A8, SLC2A9, SLC5A1, SLC5A2
